# vestibular receptor cell stereocilium organization

Organism: Mus musculus
Source: Gene Ontology annotations
Aspect: biological process
Evidence codes: IMP mutant phenotype

A process that is carried out at the cellular level which results in the assembly, arrangement of constituent parts, or disassembly of a stereocilium. A stereocilium is an actin-based protrusion from the apical surface of vestibular hair cells.

Genes annotated directly (1):
- Pls1 (plastin 1 (I-isoform)): involved in, IMP PMID:25124451

Identifier: GO:0060121
Synonyms: vestibular hair cell stereocilium organization; vestibular receptor cell stereocilium organisation
Parent terms: is a inner ear receptor cell stereocilium organization; is a neuron projection organization; part of vestibular receptor cell morphogenesis
